# regulation of amyloid precursor protein catabolic process

Organism: Gallus gallus
Source: Gene Ontology annotations
Aspect: biological process
Evidence codes: IEA electronic annotation

Any process that modulates the frequency, rate or extent of amyloid precursor protein catabolic process.

Genes annotated directly (1):
- PICALM (phosphatidylinositol binding clathrin assembly protein): involved in, IEA

Further genes annotated to more specific terms (16):
ABCG1 ADAM10 BIN1 CLU EPHA4 GDPD5 GGA3 GSAP IGF1 INFG RECK ROCK2 RTN1 SLC2A13 SORL1 TMED10

Identifier: GO:1902991
Synonyms: regulation of amyloid precursor protein breakdown; regulation of amyloid precursor protein catabolism; regulation of amyloid precursor protein degradation; regulation of APP catabolic process; regulation of APP catabolism
Parent terms: is a regulation of protein metabolic process
Regulates: regulates amyloid precursor protein catabolic process
Child terms with annotated genes: regulation of amyloid-beta formation (17); negative regulation of amyloid precursor protein catabolic process (8); positive regulation of amyloid precursor protein catabolic process (9)
